Organism: Mus musculus
Source: Gene Ontology annotations
Aspect: biological process
Evidence codes: IDA direct assay

Genes annotated directly (1):
- Eif2ak1 (eukaryotic translation initiation factor 2 alpha kinase 1): involved in, IDA PMID:11050009

GO term: negative regulation of hemoglobin biosynthetic process
Any process that stops, prevents, or reduces the frequency, rate or extent of the chemical reactions and pathways resulting in the formation of hemoglobin, an oxygen carrying, conjugated protein containing four heme groups and globin.
Identifier: GO:0046986
Synonyms: down regulation of hemoglobin biosynthetic process; down-regulation of hemoglobin biosynthetic process; downregulation of hemoglobin biosynthetic process; negative regulation of haemoglobin biosynthesis; negative regulation of haemoglobin biosynthetic process; negative regulation of hemoglobin anabolism
Parent terms: is a negative regulation of macromolecule biosynthetic process; is a regulation of hemoglobin biosynthetic process; is a negative regulation of protein metabolic process
Regulates: negatively regulates hemoglobin biosynthetic process
